Set: TG(18:0/18:4(6Z,9Z,12Z,15Z)/24:1(15Z))
Species: Homo sapiens
Database: Harmonizome dataset HMDB Metabolites of Enzymes
Link: http://www.hmdb.ca/metabolites/HMDB45327
Set type: metabolite
Association: protein-metabolite associations by manual literature curation
Measurement: association by literature curation

Genes (34):
- LIPE (lipase E, hormone sensitive type)
- PNLIPRP1 (pancreatic lipase related protein 1)
- CEL (carboxyl ester lipase)
- APOC3 (apolipoprotein C3)
- LIPA (lipase A, lysosomal acid type)
- PNPLA3 (patatin like domain 3, 1-acylglycerol-3-phosphate O-acyltransferase)
- SLC27A1 (solute carrier family 27 member 1)
- APOE (apolipoprotein E)
- DGAT1 (diacylglycerol O-acyltransferase 1)
- MGLL (monoglyceride lipase)
- APOB (apolipoprotein B)
- LIPG (lipase G, endothelial type)
- MOGAT1 (monoacylglycerol O-acyltransferase 1)
- APOA4 (apolipoprotein A4)
- DGAT2 (diacylglycerol O-acyltransferase 2)
- APOA1 (apolipoprotein A1)
- PLB1 (phospholipase B1)
- APOA5 (apolipoprotein A5)
- MOGAT3 (monoacylglycerol O-acyltransferase 3)
- LIPC (lipase C, hepatic type)
- P4HB (prolyl 4-hydroxylase subunit beta)
- MTTP (microsomal triglyceride transfer protein)
- CPT1B (carnitine palmitoyltransferase 1B)
- PNLIPRP2 (pancreatic lipase related protein 2 (gene/pseudogene))
- CES1 (carboxylesterase 1)
- CPT1A (carnitine palmitoyltransferase 1A)
- CPT2 (carnitine palmitoyltransferase 2)
- LIPF (lipase F, gastric type)
- MOGAT2 (monoacylglycerol O-acyltransferase 2)
- PNLIP (pancreatic lipase)
- CETP (cholesteryl ester transfer protein)
- CD36 (CD36 molecule (CD36 blood group))
- PNPLA4 (patatin like domain 4, phospholipase and triacylglycerol lipase)
- LPL (lipoprotein lipase)
